# regulation of IRE1-mediated unfolded protein response (GO:1903894)

Organism: Mus musculus
Source: miEAA, GO Annotations indirect mature

microRNAs (2):
- mmu-miR-301b-3p
- mmu-miR-17-5p
